KCNJ13
Homo sapiens, miEAA, miRTarBase mature

microRNAs (8):
- hsa-miR-302a-5p
- hsa-miR-4267
- hsa-miR-431-5p
- hsa-miR-4635
- hsa-miR-4668-3p
- hsa-miR-548c-3p
- hsa-miR-605-5p
- hsa-miR-7977
